Disease: Mild spondyloepiphyseal dysplasia due to COL2A1 mutation with early-onset osteoarthritis
Species: Homo sapiens
Database: Orphanet rare diseases and associated genes
Description: Mild spondyloepiphyseal dysplasia due to COL2A1 mutation with early-onset osteoarthritis is a type 2 collagen-related bone disorder characterized by precocious, generalized osteoarthritis (with onset as early as childhood) and mild, dysplastic spinal changes (flattening of vertebrae, irregular endplates and wedge-shaped deformities) resulting in a mildly short trunk.
Identifier: ORPHA:93279
Parent terms: is a Spondyloepiphyseal dysplasia and spondyloepimetaphyseal dysplasia; is a Type 2 collagen-related bone disorder

Associated genes (1):
- COL2A1 (collagen type II alpha 1 chain): disease-causing germline mutation(s), PMID:1975693
